Transcription factor: Grhl2 (grainyhead like transcription factor 2)
Species: Mus musculus
Database: TFLink, small- and large-scale evidence

Targets (1991):
1500011B03Rik, 1700001O22Rik, 1700056E22Rik, 1810065E05Rik, 4930558K02Rik, 4933424G06Rik, 6430550D23Rik, 9430015G10Rik, A930002H24Rik, AA474408, Aaas, Aars1, Aasdh, Abat, Abcc10, Abcf2, Abcg2, Abhd12, Abhd13, Abhd2, Abhd3, Abhd8, Acaa1a, Acaca, Acacb,
Acadl, Acap2, Acbd6, Acly, Acox1, Acrbp, Acsf3, Actb, Actg1, Actn4, Actr1b, Acvr1b, Acyp1, Adam22, Adam23, Adamts1, Adamts6, Adarb2, Adgrf4, Adm2, Adnp, Adrm1, Adtrp, Afdn, Aff4,
Afmid, Aftph, Agap3, Aggf1, Ago1, Ago2, Agpat1, Agps, Agrn, Ahdc1, Ajap1, Ak8, Akap5, Akip1, Aktip, Alas1, Aldh2, Aldh3b2, Aldh7a1, Alg10, Alkbh1, Alkbh3, Amph, Amt, Amz1,
Anapc2, Angel1, Ankhd1, Ankle1, Ankrd16, Ankrd22, Ankrd40, Anks1, Anks1b, Ankzf1, Anp32a, Ap1ar, Ap1b1, Ap1g2, Ap1m1, Ap2a1, Ap2s1, Ap3b1, Ap4e1, Ap5b1, Apbb3, Aph1a, Apobec3, Apoc1, Arap1,
Arap2, Arf2, Arfgap2, Arfgap3, Arfgef1, Arhgap12, Arhgap23, Arhgap27, Arhgap32, Arhgap35, Arhgap9, Arhgef10l, Arhgef12, Arhgef16, Arhgef19, Arid2, Arid4a, Arid4b, Arid5a, Arl4d, Armc10, Arpc4, Arrdc1, Arrdc3, Arrdc4,
Asb3, Ascc2, Ascl4, Asf1b, Ash2l, Asl, Asph, Asphd1, Asrgl1, Atad3a, Atf7, Atg13, Atg2b, Atg9a, Atl3, Atosa, Atp12a, Atp5f1b, Atp5f1e, Atp5mk, Atp5pd, Atp6v0a1, Atp6v0d1, Atp6v1d, Atp6v1g2,
Atp7b, Atp8b1, Atxn7l2, Aurkb, Azin1, B3galt6, B4galt1, B4galt7, B4gat1, Bag2, Baiap2l1, Baiap3, Banf1, Banp, Baz1b, Bbc3, BC016579, Bcas3, Bcat2, Bcl2l11, Bend4, Bend5, Bicd1, Bicdl1, Bin2,
Bivm, Bloc1s3, Bloc1s5, Bmal1, Bmal2, Bmf, Bnip3l, Bnipl, Bod1l, Bola1, Bola2, Bola3, Bpgm, Braf, Brd2, Brd3, Brme1, Brpf3, Brsk2, Btbd10, Btbd7, Btbd8, C2cd3, Ca3, Cacna1b,
Cacng6, Calcoco1, Cald1, Calr, Camkk1, Camta1, Capns1, Capzb, Card14, Carm1, Cars2, Casp8ap2, Castor2, Cat, Catsperd, Cblc, Cbx2, Cbx7, Ccdc102a, Ccdc120, Ccdc148, Ccdc157, Ccdc160, Ccdc18, Ccdc40,
Ccdc77, Ccdc85c, Ccdc92, Cchcr1, Ccl25, Ccna2, Ccne1, Ccnf, Ccnj, Ccnl1, Ccnl2, Ccno, Ccnt2, Cct3, Cct7, Ccz1, Cd164, Cd24a, Cd68, Cdan1, Cdc16, Cdc20b, Cdc27, Cdc42ep1, Cdc42ep3,
Cdca2, Cdca3, Cdh10, Cdk11b, Cdk14, Cdk2ap2, Cdk5rap3, Cdk7, Cdk9, Cdkl5, Cdkn2aip, Cds1, Cdv3, Cebpd, Cecr2, Celf4, Cenpf, Cenpt, Cep120, Cep131, Cep164, Cep192, Cep290, Cep295, Cep44,
Cep57, Cep68, Cep70, Cfap20, Cfap298, Cfap36, Cfap53, Cfap97, Cggbp1, Chchd7, Chd5, Chd8, Chmp4b, Chmp6, Chn2, Chpt1, Chst2, Ciapin1, Cib2, Cilk1, Cipc, Cirbp, Cisd2, Cklf, Clasp1,
Cldn4, Cldn8, Clec12a, Cln3, Clspn, Clstn1, Clu, Clxn, Clybl, Cmklr2, Cmtr1, Cnih4, Cnn3, Cnnm3, Cnot1, Cnot3, Cnot4, Cnot8, Cntd1, Cntnap1, Cntrl, Coa3, Coa6, Cog3, Cog8,
Col2a1, Cops4, Cops7a, Cops8, Coq2, Coq9, Coro1c, Coro2b, Cox19, Cox7c, Cpa3, Cpne7, Cpz, Crat, Crcp, Creb3, Creld1, Crmp1, Crot, Crtc1, Crybg1, Crybg2, Cs, Cse1l, Csf1r,
Csnk1a1, Cspp1, Csrp2, Ct45a, Ctbp2, Ctnna3, Cttn, Cuedc1, Cul9, Cuta, Cwc15, Cyb561a3, Cyb5a, Cyb5b, Cyfip1, Cyp1b1, Cyp2u1, Cyp39a1, Cyp3a57, Czib, D130052B06Rik, Dad1, Dag1, Daxx, Dcaf12,
Dcaf15, Dcaf7, Dcbld1, Dcp1a, Dcp2, Dcps, Dctn5, Ddb2, Ddias, Ddit4, Ddost, Ddx39a, Ddx3x, Ddx51, Dennd2a, Dennd5a, Depdc5, Derl2, Derl3, Deup1, Dgcr8, Dgkd, Dguok, Dhfr, Dhx30,
Dhx32, Dhx35, Dhx38, Diaph1, Dip2a, Dlg3, Dlgap4, Dlx5, Dmap1, Dmrtc2, Dnaaf19, Dnaaf5, Dnai7, Dnaja1, Dnaja2, Dnajb11, Dnajb2, Dnajc11, Dnajc17, Dnajc21, Dnajc4, Dnal1, Dnmt3a, Doc2b, Dock4,
Dock5, Dok1, Dok7, Dolpp1, Dpf1, Dpp9, Dpysl5, Dram1, Drc10, Drc3, Drg1, Drg2, Dsc2, Dsn1, Dtwd1, Dtx1, Dtx3l, Dus1l, Dusp10, Dusp6, Dusp7, Dync1li1, Dynll1, Dysf, Ebf2,
Ecd, Ecel1, Echdc1, Echdc3, Edem1, Edem3, Edf1, Eef1b2, Eef2, Eef2k, Efcab11, Efcab12, Efna4, Efnb2, Eftud2, Egr2, Ehd1, Eif1ad, Eif2b1, Eif2s1, Eif3l, Eif3m, Eif4e, Eif4g1, Eif6,
Elac2, Elavl1, Elf1, Elf2, Elf3, Elf5, Elmo2, Elovl1, Elovl5, Elp2, Elp6, Emc1, Emc10, Emc2, Emd, Emg1, Eml3, Enah, Enkd1, Eno1, Epb41l5, Epcam, Epha1, Ephx4, Epn3,
Eps8l2, Erbb2, Erbb3, Erbin, Erfe, Ergic1, Ergic3, Erlec1, Erlin1, Erlin2, Esrp2, Etf1, Etfrf1, Etl4, Etv4, Evpl, Exoc2, Exosc4, Extl1, Extl2, Eya3, Faap100, Faf1, Fam117a, Fam149b,
Fam161a, Fam204a, Fam217b, Fam219b, Fam221a, Fam221b, Fam222b, Fam227b, Fam24a, Fam98b, Fan1, Fanca, Fancb, Fancl, Far1, Farsa, Fate1, Fbh1, Fbxl12, Fbxl13, Fbxl17, Fbxl3, Fbxo24, Fbxo30, Fbxo47,
Fbxo5, Fbxo8, Fbxw9, Fdft1, Fem1a, Fem1c, Fez1, Fhdc1, Fhip2b, Fibp, Ficd, Fitm2, Fiz1, Fkbp11, Fkbp4, Fkbp5, Flad1, Flywch1, Fmn1, Fmnl3, Fndc3b, Foxh1, Foxk2, Foxn2, Foxp2,
Foxr1, Foxred1, Frem2, Frmd4b, Frmd5, Fry, Fscn1, Fsip1, Fuca2, Furin, Fut1, Fv1, Fxr1, Fxr2, Fyttd1, Fzd2, Fzd6, G2e3, G3bp1, Galnt4, Ganc, Gar1, Garre1, Gatad1, Gatad2a,
Gbf1, Gchfr, Gcnt2, Gdpd2, Get1, Get4, Gga1, Gga3, Ggps1, Ggt1, Ghdc, Gin1, Gins2, Gipc1, Gjb3, Gle1, Glis2, Glra1, Glrx, Glrx2, Gls, Glt28d2, Gm10644, Gm19426, Gm20695,
Gm21974, Gm26620, Gm28044, Gm28047, Gm28051, Gm28778, Gm37240, Gm49486, Gm5447, Gm5475, Gm7008, Gm9, Gm9776, Gmcl1, Gmeb1, Gmfg, Gmnn, Gmppb, Gna12, Gnai2, Gnai3, Gnaz, Gng5, Gnl1, Gns,
Golga1, Golga5, Golt1b, Gon7, Gorasp1, Gorasp2, Gpalpp1, Gpbp1l1, Gpc6, Gpcpd1, Gpd1l, Gpld1, Gpr137c, Gpr139, Gpr155, Gpr160, Gpr180, Gps1, Gpx4, Gramd1b, Gramd1c, Gramd2b, Gramd4, Grb7, Grcc10,
Grhl1, Grid2ip, Gse1, Gskip, Gspt1, Gsta4, Gstm4, Gstt2, Gtf2a1, Gtf2h3, Gtf3c5, Guk1, H2-T5, H2ac11, H2ac13, H2ac22, H2ac23, H2ac4, H2ac6, H2ac7, H2ac8, H3-3a, H4c1, Hacd4, Hapln4,
Harbi1, Hbp1, Hdac4, Hdgfl2, Hdhd3, Heatr1, Hebp2, Helq, Hemk1, Herc2, Herpud1, Hexb, Hfm1, Hhex, Hibch, Hinfp, Hint2, Hip1r, Hira, Hist1h2ap, Hivep2, Hk1, Hk2, Hlf, Hmgb1,
Hmgb2, Hmgn1, Hmx2, Hnrnpa0, Hnrnpa1, Hnrnpc, Hnrnpl, Hnrnpul1, Hnrnpul2, Hook2, Hook3, Hopx, Hp1bp3, Hps1, Hrk, Hsd17b14, Hsd17b4, Hsp90b1, Hspa2, Hspa5, Hspb6, Hspbp1, Hspe1, Hycc1, Iffo1,
Ift25, Ift27, Ift54, Ift88, Igbp1, Igf2bp1, Ighmbp2, Igsf8, Igsf9, Igsf9b, Ik, Ikzf2, Il17re, Il22ra1, Il2rb, Il36rn, Ilf3, Immt, Impdh1, Ing1, Ing5, Inha, Inip, Ints13, Ints2,
Ipmk, Ipo5, Iqank1, Iqgap1, Irf8, Islr2, Itgb4, Itm2b, Itprid2, Izumo4, Jag1, Jakmip2, Jarid2, Jmjd1c, Jmjd4, Josd1, Jpt2, Jtb, Jup, Kansl1, Kansl3, Kars1, Kat6a, Kat6b, Katnb1,
Kcnd2, Kcng1, Kcnip1, Kcnk3, Kcnq5, Kctd11, Kctd12, Kctd2, Kctd5, Kctd6, Kctd9, Kdm4b, Kdm4d, Kdm5a, Kdm5b, Kdm6b, Khk, Kiaa0100, Kiaa1522, Kif18b, Kif1b, Kif24, Kif26a, Kif3c, Kif7,
Kifc5b, Klc1, Klc3, Klf11, Klf13, Klf3, Klf5, Klhdc3, Klhl2, Klhl25, Klhl8, Klhl9, Kmt2a, Kmt2b, Kmt2d, Kmt5a, Kmt5b, Kmt5c, Kpna2, Kpnb1, Kras, Krr1, L3mbtl3, Lactb2, Lad1,
Lama5, Lamtor1, Lamtor4, Larp4b, Lars2, Lasp1, Lca5, Lclat1, Lcmt1, Lcp1, Ldb1, Ldlrad3, Leo1, Lgals3, Lhfpl2, Lhx4, Lig4, Limk2, Lin7c, Lipe, Llgl2, Lmf2, Lmna, Lmo4, Lnx2,
Lonp1, Lonp2, Loxl3, Lpar2, Lpcat2, Lrch3, Lrch4, Lrfn1, Lrp2, Lrr1, Lrrc41, Lrrc42, Lrrfip1, Lrrn4, Lsm14b, Lsm2, Lsm4, Lsm8, Lss, Ltbr, Ltn1, Ly6g6c, Lyar, Lypd4, Lyzl4,
Lzic, Lzts2, Maco1, Maea, Maf1, Magea9, Mageb16, Magec2, Malt1, Mamdc4, Man1c1, Manbal, Map2, Map2k2, Map2k4, Map2k7, Map3k12, Map3k7, Map4k3, Mapkap1, Mapre2, Mars2, Maskbp3, Mast4, Mastl,
Mbd3, Mblac2, Mboat2, Mcat, Mcrs1, Mdfic, Mdk, Me1, Mea1, Med17, Med18, Med24, Med6, Megf11, Megf6, Mei4, Meig1, Mettl15, Mettl2, Mettl25b, Mex3a, Mex3c, Mfap1a, Mfap1b, Mfn2,
Mfsd6, Mfsd6l, Mgat2, Mgat5b, Mia3, Mib2, Micall1, Mideas, Miip, Mindy1, Mis12, Mitd1, Mitf, Mlkl, Mllt1, Mllt11, Mmab, Mmd, Mmp11, Mnd1, Mnmip1, Mob3a, Morc2a, Morf4l1, Mospd2,
Mospd3, Mphosph8, Mpnd, Mprip, Mrgbp, Mri1, Mrm2, Mrpl1, Mrpl13, Mrpl21, Mrpl22, Mrpl30, Mrpl40, Mrpl44, Mrpl51, Mrpl52, Mrpl53, Mrps14, Mrps16, Mrps17, Mrps18c, Mrps27, Mrps31, Mrps33, Mrps7,
Mrs2, Mrto4, Msh3, Msh5, Msi1, Msl2, Msmo1, Mt1, Mt2, Mtap, Mtbp, Mtco2, Mterf3, Mtfr2, Mthfsd, Mtif2, Mtmr2, Mtmr4, Mtnd1, Mtpn, Mtrf1l, Mtss2, Mtx1, Muc1, Mul1,
Mvk, Mxi1, Myadml2, Mycl, Myd88, Myh10, Myh14, Myl4, Mylk, Myo10, Myo19, Myzap, Naa15, Naa30, Naa35, Naa60, Nadk2, Narf, Nat9, Naxd, Nbeal2, Nbr1, Ncapd2, Ncaph2, Nceh1,
Ncoa1, Ncoa4, Ndc80, Nde1, Ndor1, Ndufa2, Ndufaf3, Ndufaf6, Ndufaf8, Ndufb5, Ndufb8, Ndufs1, Nectin2, Nectin3, Nectin4, Nek4, Nfatc2, Nfe2l1, Nfia, Nfkbia, Nfkbid, Nfkbil1, Nfkbiz, Nfya, Ngdn,
Niban1, Nif3l1, Nin, Nip7, Nipal2, Nipsnap1, Nkpd1, Nlk, Nlrx1, Nmnat1, Nmrk1, Nnt, Nob1, Noc4l, Nod2, Nol11, Nol6, Nop53, Nqo2, Nr2c2, Nr2f6, Nr4a3, Nrdc, Nrf1, Nrxn2,
Nsd3, Nsfl1c, Nsl1, Ntaq1, Ntng1, Nub1, Nudc, Nudt1, Nudt19, Nudt2, Nuf2, Numb, Nup155, Nup214, Nup50, Nutf2, Nvl, Nxf7, Nxt1, Oard1, Obsl1, Ocel1, Ocln, Odad4, Oga,
Ogfod1, Olr1, Opa1, Orc3, Os9, Osbp, Osbpl10, Osbpl1a, Osbpl2, Osbpl9, Ostf1, Otoa, Otud7b, Otx1, Ovol1, Ovol2, Pa2g4, Pabir1, Pabpn1, Pacsin3, Pafah2, Paip2b, Pak1, Palb2, Palm3,
Pan2, Paqr6, Pard6g, Park7, Parl, Patz1, Pcdh1, Pcdhga9, Pcf11, Pcmtd1, Pcnx2, Pcnx4, Pcsk7, Pcyox1, Pcyox1l, Pcyt1a, Pdcd10, Pdcd11, Pde12, Pdgfa, Pdgfc, Pdia4, Pdia6, Pdp1, Pds5b,
Pea15a, Peds1, Peli2, Pelp1, Pemt, Per1, Perp, Pex5, Pfas, Pfkfb3, Pfkl, Pfkm, Pgam1, Pgam5, Pgd, Pgp, Phactr4, Phax, Phb2, Pheta2, Phf21a, Phf23, Phf24, Phf6, Phkg1,
Phldb3, Phlpp1, Phpt1, Pias1, Picalm, Pick1, Pigc, Pigh, Pigp, Pigx, Pigyl, Pik3c2g, Pik3c3, Pik3cd, Pik3r2, Pip4p1, Pip5k1b, Pitpna, Pkdcc, Pkhd1, Pkp4, Pla2g12a, Plag1, Plcb4, Plcd1,
Plcg1, Plcxd1, Pld6, Plec, Plekhf2, Plekhg5, Plekhh3, Plod3, Plpp1, Pls3, Plxdc2, Plxnb2, Pmf1, Pms1, Pnpla8, Poglut2, Pola2, Polr1b, Polr1d, Polr2d, Polr3a, Polr3g, Polr3h, Pomp, Pon3,
Pot1a, Ppargc1b, Ppfibp1, Ppfibp2, Pphln1, Ppia, Ppib, Ppil3, Ppip5k1, Ppm1a, Ppm1b, Ppm1l, Ppme1, Ppp1cc, Ppp1r10, Ppp1r12c, Ppp1r13l, Ppp1r16b, Ppp1r36, Ppp1r3d, Ppp1r42, Ppp2r1a, Ppp2r3d, Ppp4r3b, Pradc1,
Pramel13, Prcp, Prdm10, Prdm11, Prdm15, Prdm9, Prdx3, Prelid1, Prelid3b, Prkaa1, Prkaca, Prkar1b, Prkcz, Prkx, Prmt7, Prom2, Prpf40b, Prr11, Prr15l, Prr3, Prss52, Prxl2c, Psd4, Psip1, Psma5,
Psmc3, Psmc4, Psmd7, Psme3, Psors1c2, Psph, Ptbp1, Ptcd2, Ptdss1, Ptdss2, Ptp4a2, Ptpa, Ptpn11, Ptpn14, Ptpru, Ptrh2, Pttg1, Pum1, Pum2, Pxylp1, Pycr2, Pycr3, Pym1, Qars1, Qrich1,
Qsox1, R3hdm1, Rab11a, Rab15, Rab21, Rab25, Rab29, Rab39a, Rab3a, Rab3c, Rab40b, Rab40c, Rab5b, Rab9, Rabgap1, Rabl2, Rad23a, Rad51, Rad9b, Rae1, Rala, Ralb, Ralbp1, Ralgapb, Ran,
Ranbp10, Rapgef3, Rarg, Rars2, Rasal1, Rasef, Rasl2-9, Rb1, Rbbp6, Rbbp8, Rbbp8nl, Rbfox3, Rbm15, Rbm27, Rbm47, Rbpj, Rcc1l, Rcc2, Rcor1, Recql, Reep5, Rell2, Reps1, Rfng, Rfx1,
Rfx2, Rgl2, Rgma, Rhbdf1, Rhod, Rhoh, Rhot2, Rhou, Ribc1, Ric1, Rigi, Riox2, Ripor3, Rmc1, Rmnd5b, Rnd3, Rnf141, Rnf144b, Rnf170, Rnf214, Rnf224, Rnf225, Rnf38, Rnf4, Rnft1,
Rnh1, Rock2, Rogdi, Rom1, Rpgrip1, Rpia, Rpl10a, Rpl11, Rpl30, Rpl36a, Rpl37, Rpl38, Rpl39, Rpl6, Rplp0, Rpn2, Rpp14, Rps20, Rps21, Rps23rg1, Rps6ka1, Rps6kb1, Rrbp1, Rreb1, Rrm2,
Rrp15, Rsbn1, Rtel1, Rtn4, Rtn4r, Rtn4rl1, Rubcn, Rufy1, Sack1b, Sack1c, Sack1d, Sack1h, Samd10, Sap30l, Sapcd2, Sav1, Sbf1, Scn2a, Sdc1, Sdc4, Sde2, Sdf2l1, Sdf4, Sdr42e1, Sec14l2,
Sec16a, Sec22a, Sec24c, Sel1l, Sema4a, Sema6a, Senp1, Sephs2, Septin8, Serf2, Serhl, Serpini1, Sertad2, Sertad4, Sesn1, Set, Setd5, Setx, Sez6l2, Sf3a1, Sf3a3, Sfrp2, Sfxn4, Sgcb, Sgk1,
Sgms1, Sgms2, Sgsm3, Sgta, Sh3bgrl3, Sh3glb2, Sh3rf3, Sharpin, Shc1, Shld1, Shoc2, Shprh, Shroom2, Shroom3, Sin3a, Sipa1l3, Sirt1, Six1, Six4, Ska2, Skic8, Skil, Skp1, Slain1, Slc11a2,
Slc16a10, Slc16a5, Slc17a6, Slc1a5, Slc20a1, Slc25a1, Slc25a25, Slc25a27, Slc25a28, Slc25a39, Slc25a42, Slc26a2, Slc26a5, Slc26a6, Slc29a3, Slc2a12, Slc35a1, Slc35a2, Slc35a4, Slc35a5, Slc37a3, Slc38a12, Slc38a6, Slc39a1, Slc39a11,
Slc39a3, Slc39a6, Slc40a1, Slc44a2, Slc46a3, Slc4a1ap, Slc6a15, Slc7a6os, Slirp, Slx1b, Smad2, Smad3, Smagp, Smarca4, Smarcc1, Smarcd2, Smc5, Smchd1, Smim13, Smim19, Smim30, Smn1, Smndc1, Smpd4, Smtn,
Smu1, Snai1, Snap47, Snap91, Snrnp25, Snrnp35, Snrnp40, Snrpc, Snrpd1, Snrpe, Sntb1, Sntb2, Sntg2, Snw1, Socs3, Sod2, Sord, Sort1, Sox30, Sp1, Sp2, Spaca6, Spaca9, Spag17, Spata1,
Spata2, Spc25, Spdl1, Spink8, Spint1, Spryd3, Sptan1, Sptb, Sra1, Srcap, Srm, Srp19, Srpra, Srsf9, Ssc4d, Ssmem1, Ssna1, St7, St8sia5, Stam2, Stap2, Stard10, Stard4, Stard5, Stard7,
Stard9, Steap4, Stil, Stim1, Stimate, Stip1, Stk10, Stk38, Stk40, Stmn1, Stn1, Ston2, Strada, Stx16, Stx19, Sulf1, Sun1, Supt20, Supt3, Supt7l, Susd1, Svip, Svop, Syncrip, Syndig1l,
Sypl1, Syt8, Tab3, Tacc2, Tacc3, Taco1, Tacstd2, Tada3, Taf11, Taf12, Tango2, Tap1, Tapbp, Tarbp2, Tatdn2, Tatdn3, Tbc1d10a, Tbc1d15, Tbc1d16, Tbc1d31, Tbc1d7, Tbc1d8b, Tbccd1, Tbcd, Tbl1xr1,
Tbrg4, Tbx1, Tbx3, Tcaim, Tcea2, Tceal9, Tcerg1, Tcf19, Tcf4, Tchp, Tcn2, Tcof1, Tctn1, Tdp1, Tdrd1, Tdrkh, Tdrp, Tead3, Telo2, Tent5c, Tent5d, Tepsin, Terf2ip, Tex19.1, Tfam,
Tfap2b, Tfap2c, Tfap2e, Tfeb, Tfg, Tgif2, Tgm1, Tha1, Thada, Thoc2l, Thra, Thrap3, Thsd7b, Thumpd3, Tial1, Tigar, Timm10, Tipin, Tirap, Tjp1, Tjp2, Tk1, Tle4, Tlk2, Tln1,
Tlr3, Tm2d3, Tm7sf3, Tmbim6, Tmcc2, Tmcc3, Tmed5, Tmem109, Tmem115, Tmem117, Tmem129, Tmem138, Tmem144, Tmem154, Tmem167, Tmem170, Tmem183a, Tmem203, Tmem209, Tmem222, Tmem267, Tmem39a, Tmem40, Tmem44, Tmem54,
Tmem63a, Tmem64, Tmem79, Tmem8b, Tmem9, Tmem94, Tmod3, Tmprss13, Tmsb4x, Tmtc2, Tmtc3, Tnfrsf9, Tnip2, Tnk1, Tnks, Tnks2, Tnpo1, Tnpo2, Tnrc18, Tnrc6b, Tom1l2, Tomm40, Tomt, Top1, Topors,
Tor1a, Tor1aip1, Tpcn1, Tpgs2, Tpp2, Tpra1, Tprg1l, Tpx2, Trabd, Traf2, Trappc6a, Trappc8, Trbv12-2, Trdmt1, Trim14, Trim21, Trim26, Trim3, Trim44, Triobp, Trmt10c, Trmt5, Trnt1, Trp53, Trp53bp1,
Trp53i13, Trpm4, Tsc22d4, Tsku, Tsnax, Tsnaxip1, Tspan14, Tspan2, Tspan33, Tssk6, Tstd1, Ttbk2, Ttc21a, Ttc3, Ttc33, Ttc41, Ttc9c, Ttll10, Tubb2a, Tubb4b, Tubd1, Tubgcp3, Tubgcp5, Tulp3, Tusc2,
Txn1, Txndc15, Txndc16, Txnip, Txnl4b, Tyw2, U2af2, U2surp, Uba1, Uba2, Uba52, Ubac1, Ubac2, Ubald2, Ubap2l, Ube2c, Ube2g2, Ube2j2, Ube2m, Ube2s, Ube3a, Ube4a, Ubl5, Ublcp1, Ubp1,
Ubqln1, Ubr4, Ubr7, Ubtd1, Uchl3, Uck2, Uevld, Ufsp1, Uggt1, Unc45a, Unc5a, Unc80, Ung, Upf1, Upk2, Upk3bl, Uqcrh, Urb1, Usp19, Usp2, Usp21, Usp22, Usp4, Usp43, Usp5,
Usp53, Usp9x, Uspl1, Utp11, Utp3, Uxs1, Vars1, Vdac3, Vim, Vipr1, Vkorc1, Vmn1r4, Vmp1, Vps13c, Vps13d, Vps29, Vps36, Vps41, Vps4a, Vstm5, Wars1, Washc2, Wbp1l, Wdfy1, Wdr18,
Wdr25, Wdr4, Wdr41, Wdr76, Wee1, Wipi2, Wnt7b, Wrap53, Wrap73, Wtap, Xkr6, Xpnpep1, Xpo1, Xrcc4, Yap1, Yars2, Ybx2, Ybx3, Yif1a, Yif1b, Yipf2, Yme1l1, Ypel2, Ythdf3, Ywhae,
Ywhah, Zbtb20, Zbtb24, Zbtb25, Zbtb26, Zbtb35, Zbtb44, Zbtb45, Zbtb49, Zbtb6, Zbtb7a, Zbtb7b, Zc2hc1c, Zc3h12c, Zc3h15, Zc3h7a, Zc3hav1l, Zcchc14, Zcchc17, Zdhhc13, Zdhhc20, Zdhhc21, Zdhhc23, Zdhhc4, Zer1,
Zfand6, Zfhx2, Zfp143, Zfp185, Zfp24, Zfp26, Zfp260, Zfp266, Zfp277, Zfp335, Zfp37, Zfp384, Zfp386, Zfp395, Zfp444, Zfp467, Zfp472, Zfp503, Zfp507, Zfp512b, Zfp513, Zfp524, Zfp560, Zfp595, Zfp597,
Zfp60, Zfp608, Zfp609, Zfp623, Zfp637, Zfp64, Zfp646, Zfp664, Zfp667, Zfp668, Zfp687, Zfp696, Zfp7, Zfp703, Zfp768, Zfp773, Zfp788, Zfp791, Zfp846, Zfp879, Zfp882, Zfp9, Zfp91, Zfp933, Zfp947,
Zfp953, Zfp957, Zfp960, Zfp994, Zfyve1, Zfyve19, Zmiz2, Zmynd8, Znhit1, Zranb3, Zrsr2-ps1, Zscan21, Zscan25, Zswim1, Zswim4, Zyx
